Organism: Xenopus tropicalis
Source: Alliance of Genome Resources disease annotations
Evidence codes: IEA electronic annotation

Associated genes (13):
- adm (adrenomedullin): marker via orthology, IEA based on Adm (Rno)
- alb (albumin): marker via orthology, IEA based on Alb (Rno)
- bpi (bactericidal permeability increasing protein (provisional)): marker via orthology, IEA based on Lbp (Rno)
- bpi5 (bactericidal permeability increasing protein 5): marker via orthology, IEA based on Lbp (Rno)
- bpil (bactericidal permeability increasing protein like): marker via orthology, IEA based on Lbp (Rno)
- cd14 (CD14 molecule): marker via orthology, IEA based on Cd14 (Rno)
- cfh (complement factor H): marker via orthology, IEA based on Cfh (Rno)
- cfhr5 (complement factor H related 5): marker via orthology, IEA based on Cfh (Rno)
- gpt (glutamic-pyruvate transaminase (alanine aminotransferase)): marker via orthology, IEA based on Gpt (Rno)
- hmgb1 (high mobility group box 1): marker via orthology, IEA based on Hmgb1 (Rno)
- irf5 (interferon regulatory factor 5): marker via orthology, IEA based on Irf5 (Rno)
- pcna (proliferating cell nuclear antigen): marker via orthology, IEA based on Pcna (Rno)
- ucp2 (uncoupling protein 2 (mitochondrial, proton carrier)): marker via orthology, IEA based on Ucp2 (Rno)

Further genes annotated to more specific terms (15):
add2 ank1 epb42 LOC101734132 slc4a1 slc4a10 slc4a11 slc4a2 slc4a3 slc4a4 slc4a5 slc4a7 slc4a8 slc4a9 sptb

Disease: obstructive jaundice
A cholestasis characterized by yellowish pigmentation of the skin and sclera due to high bilirubin levels resulting from biliary tract obstruction.
Identifier: DOID:13603
Synonyms: cholestatic jaundice; cholestatic jaundice syndrome; mechanical jaundice; obstructive hyperbilirubinemia
Parent terms: is a cholestasis; is a Jaundice
Child terms with annotated genes: hereditary spherocytosis (15)
